Organism: Danio rerio
Source: Gene Ontology annotations
Aspect: biological process
Evidence codes: ISS sequence or structural similarity

Genes annotated directly (2):
- aplnra (apelin receptor a): involved in, ISS
- aplnrb (apelin receptor b): involved in, ISS

GO term: positive regulation of release of sequestered calcium ion into cytosol
Any process that activates or increases the frequency, rate or extent of the release into the cytosolic compartment of calcium ions sequestered in the endoplasmic reticulum or mitochondria.
Identifier: GO:0051281
Synonyms: positive regulation of cytosolic release of sequestered calcium ion (Ca2+); positive regulation of cytosolic release of stored calcium ion (Ca2+); positive regulation of release of stored calcium ion (Ca2+) into cytosol; up regulation of release of sequestered calcium ion into cytosol; up-regulation of release of sequestered calcium ion into cytosol; upregulation of release of sequestered calcium ion into cytosol
Parent terms: is a regulation of release of sequestered calcium ion into cytosol; is a positive regulation of calcium ion transmembrane transport
Regulates: positively regulates release of sequestered calcium ion into cytosol
